Fibroblast Artery Mouse
Mus musculus, Enrichr library CellMarker 2024

Set type: marker genes of a cell type
Resource: http://bio-bigdata.hrbmu.edu.cn/CellMarker/

Genes (21):
Smoc2, Prg4, Ecrg4, Col3a1, Gdf10, Pdgfra, Fn1, Hsd11b1, Tnc, Comp, Mfap5, Clec3b, Pi16, Dpep1, Igfbp5, Cygb, C3, Wif1, Col1a1, Pomc, Vim
